# hsa-miR-3713

Organism: Homo sapiens
Source: Harmonizome dataset TargetScan Predicted Conserved microRNA Targets
Set type: microRNA
Association: target gene-microRNA associations predicted using conserved miRNA seed sequences
Measurement: association by computational motif search

Genes (24):
- BAZ2B (bromodomain adjacent to zinc finger domain 2B)
- MMP9 (matrix metallopeptidase 9)
- KLHL5 (kelch like family member 5)
- MGAT4B (alpha-1,3-mannosyl-glycoprotein 4-beta-N-acetylglucosaminyltransferase B)
- BRD1 (bromodomain containing 1)
- MSL1 (MSL complex subunit 1)
- APOLD1 (apolipoprotein L domain containing 1)
- FOXK1 (forkhead box K1)
- PFN2 (profilin 2)
- ARK2C (arkadia (RNF111) C-terminal like ring finger ubiquitin ligase 2C)
- MNT (MAX network transcriptional repressor)
- KCNQ3 (potassium voltage-gated channel subfamily Q member 3)
- ATXN1 (ataxin 1)
- PPP2R3A (protein phosphatase 2 regulatory subunit B''alpha)
- ARHGEF7 (Rho guanine nucleotide exchange factor 7)
- SPCS2 (signal peptidase complex subunit 2)
- FOXP2 (forkhead box P2)
- CHTF8 (chromosome transmission fidelity factor 8)
- HMGN2 (high mobility group nucleosomal binding domain 2)
- RASAL1 (RAS protein activator like 1)
- QKI (QKI, KH domain containing RNA binding)
- TNRC6B (trinucleotide repeat containing adaptor 6B)
- MCTS1 (MCTS1 re-initiation and release factor)
- CREBZF (CREB/ATF bZIP transcription factor)

Link: http://www.targetscan.org/cgi-bin/targetscan/vert_70/targetscan.cgi?mirg=hsa-miR-3713
